Organism: Homo sapiens
Source: Enrichr library Jensen DISEASES
Set type: genes associated with a disease
Resource: http://diseases.jensenlab.org/

Genes (9):
- IFNA10 (interferon alpha 10)
- ADM5 (adrenomedullin 5 (putative))
- STAB2 (stabilin 2)
- SCUBE1 (signal peptide, CUB domain and EGF like domain containing 1)
- TNFRSF19 (TNF receptor superfamily member 19)
- ADAM7 (ADAM metallopeptidase domain 7)
- MBTPS1 (membrane bound transcription factor peptidase, site 1)
- F3 (coagulation factor III, tissue factor)
- F2 (coagulation factor II, thrombin)

Gene list: Crimean-Congo hemorrhagic fever
